Organism: Homo sapiens
Source: miEAA, miRPathDB GO Biological process mature

microRNAs (24):
- hsa-let-7f-2-3p
- hsa-miR-1185-1-3p
- hsa-miR-1185-2-3p
- hsa-miR-125a-5p
- hsa-miR-125b-5p
- hsa-miR-126-3p
- hsa-miR-17-5p
- hsa-miR-184
- hsa-miR-187-3p
- hsa-miR-199a-3p
- hsa-miR-19a-3p
- hsa-miR-200c-3p
- hsa-miR-203a-3p
- hsa-miR-206
- hsa-miR-22-3p
- hsa-miR-27a-3p
- hsa-miR-30c-5p
- hsa-miR-3177-3p
- hsa-miR-339-3p
- hsa-miR-425-3p
- hsa-miR-429
- hsa-miR-4761-3p
- hsa-miR-518c-3p
- hsa-miR-9-3p

microRNA set: glucose metabolic process
